haltere disc development (GO:0035216)
Drosophila melanogaster, FlyEnrichr library GO Biological Process 2018

Set type: genes annotated to a Gene Ontology biological process

Genes (11):
Alh, Ubx, Syx1A, aos, vn, wds, vg, drl, trx, Egfr, Socs36E
